Organism: Drosophila melanogaster
Source: Alliance of Genome Resources disease annotations
Evidence codes: IEA electronic annotation

Associated genes (2):
- hay (haywire): implicated via orthology, IEA based on ERCC3 (Hsa)
- Tfb5 (Transcription factor B5): implicated via orthology, IEA based on gtf-2H5 (Cel)

Further genes annotated to more specific terms (6):
TfIIEbeta, mdlc, AlaRS, Xpd, ThrRS, MetRS

Disease: trichothiodystrophy
A syndrome characterized by sparse, brittle, sulfur-deficient hair that is easily broken and in more severe cases delayed development, significant intellectual disability, and recurrent infections.
Identifier: DOID:0111866
Synonyms: ichthyosiform erythroderma with hair abnormality and mental and growth retardation; PIBIDS Syndrome; Pollitt syndrome; Trichothiodystrophies; trichothiodystrophy syndrome; trichothiodystrophy syndromes
Parent terms: is a syndrome; is a Skin Abnormalities; is a Genetic Skin Diseases; is a Multiple Abnormalities
Child terms with annotated genes: nonphotosensitive trichothiodystrophy (5); photosensitive trichothiodystrophy (3)
